GO term: synaptic vesicle endocytosis
Species: Drosophila melanogaster
Database: Gene Ontology annotations
Description: A vesicle-mediated transport process, in which the synaptic vesicle membrane constituents are retrieved from the presynaptic membrane on the axon terminal after neurotransmitter secretion by exocytosis. Synaptic vesicle endocytosis can occur via clathrin-dependent and clathrin-independent mechanisms.
Identifier: GO:0048488
Parent terms: is a presynaptic endocytosis; part of synaptic vesicle recycling
Child terms with annotated genes: synaptic vesicle budding from presynaptic endocytic zone membrane (1); clathrin-dependent synaptic vesicle endocytosis (7); bulk synaptic vesicle endocytosis (6)
Aspect: biological process
Evidence codes: IBA biological aspect of ancestor; IDA direct assay; IEA electronic annotation; IEP expression pattern; IGI genetic interaction; IMP mutant phenotype; TAS traceable author statement

Genes annotated directly (32):
- AP-2alpha (Adaptor Protein complex 2, alpha subunit): involved in, IDA PMID:9118220
- Arf1 (ADP ribosylation factor 1): involved in, TAS PMID:10798391
- Arf4 (ADP ribosylation factor 4): involved in, TAS PMID:10798391
- Arf6 (ADP ribosylation factor 6): involved in, TAS PMID:10798391
- Arl1 (ADP ribosylation factor-like 1): involved in, TAS PMID:10798391
- Arl2 (ADP ribosylation factor-like 2): involved in, TAS PMID:10798391
- BicD (Bicaudal D): involved in, IGI with EndoA PMID:20111007
- CASK (CASK): involved in, IMP PMID:19379781
- Dab (Disabled): involved in, IDA PMID:21606364
- Dap160 (Dynamin associated protein 160): involved in, IMP PMID:15260957; IMP PMID:17620409
- EndoA (Endophilin A): involved in, TAS PMID:12415277; IMP PMID:14627659; IMP PMID:16269341; IMP PMID:22998870
- Eps-15 (Epidermal growth factor receptor pathway substrate clone 15): involved in, IDA (occurs in neuromuscular junction) PMID:17620409; IMP PMID:17620409; IMP (occurs in neuromuscular junction) PMID:17620409
- fwe (flower): involved in, IMP PMID:19737521
- lap (like-AP180): involved in, IEA
- Lrrk (Leucine-rich repeat kinase): involved in, IGI with Vps35 PMID:28482024
- Nlg1 (Neuroligin 1): involved in, IBA
- Nlg2 (Neuroligin 2): involved in, IBA
- Nlg3 (Neuroligin 3): involved in, IMP PMID:25228693; IBA
- Nlg4 (Neuroligin 4): involved in, IBA
- Nrx-1 (Neurexin 1): involved in, IMP PMID:19379781
- Rab11 (Rab11): involved in, IGI with Vps35 PMID:28482024
- Rab5 (Rab5): involved in, TAS PMID:11136982; IGI with Vps35 PMID:28482024
- shi (shibire): involved in, IMP PMID:14627659; IMP PMID:15824135; IDA PMID:21029287
- spin (spinster): involved in, IMP PMID:15998804
- stmA (stambha A): involved in, IDA PMID:21029287
- stnA (stoned A): involved in, IMP PMID:9822725
- stnB (stoned B): involved in, IMP PMID:9822725; IBA
- Synj (Synaptojanin): involved in, IMP PMID:16269341; IBA
- Syt1 (Synaptotagmin 1): involved in, IMP PMID:14634669; IEA
- tweek (tweek): involved in, IMP PMID:19640479; IBA
- twf (twinfilin): involved in, IMP PMID:20410372
- Vps35 (Vacuolar protein sorting 35): involved in, IMP PMID:28482024

Shown not to apply (1):
- Amph (Amphiphysin): involved in, IEP PMID:11711432; IMP PMID:11711432; IMP PMID:11733051; IMP PMID:11748137

Further genes annotated to more specific terms (1):
- stj (straightjacket)
